Organism: Nakaseomyces glabratus CBS 138
Source: Gene Ontology annotations
Aspect: cellular component
Evidence codes: IEA electronic annotation

Genes annotated directly: located in, IEA (5):
CAGL0E05940g, CAGL0F06545g, CAGL0G02453g, FKS1, STE2

Further genes annotated to more specific terms (1):
- CAGL0L12144g

GO term: plasma membrane of cell tip
The portion of the plasma membrane surrounding the cell tip.
Identifier: GO:0031520
Synonyms: 'plasma membrane, cell tip'
Parent terms: is a plasma membrane region; part of cell tip
Child terms with annotated genes: plasma membrane of growing cell tip (1)
